decreased SUMO-specific protease activity
Schizosaccharomyces pombe, PomBase single-locus phenotype annotations

A molecular function phenotype in which the observed rate of SUMO-specific protease activity is decreased.

Identifier: FYPO:0006152
Synonyms: reduced SUMO-specific protease activity
Parent terms: is a decreased catalytic activity; is a abnormal SUMO-specific protease activity

Genes whose perturbation gives this phenotype (1):
- ulp1 (SUMO deconjugating enzyme Ulp1): ulp1-C527S (amino_acid_mutation, Not assayed or wild type, Enzyme assay data) PMID:28552615
